# ventricular cardiac muscle tissue development

Organism: Mus musculus
Source: miEAA, miRPathDB GO Biological process mature

microRNAs (12):
- mmu-miR-135a-5p
- mmu-miR-135b-5p
- mmu-miR-211-5p
- mmu-miR-23a-3p
- mmu-miR-23b-3p
- mmu-miR-34c-5p
- mmu-miR-449a-5p
- mmu-miR-449b
- mmu-miR-449c-5p
- mmu-miR-511-5p
- mmu-miR-532-5p
- mmu-miR-582-5p
